Organism: Homo sapiens
Source: DIANA-TarBase v9

Targets supported by qCLASH (1):
LMBR1L

microRNA: hsa-miR-6769b-3p
